positive regulation of myeloid dendritic cell chemotaxis (GO:2000529)
Mus musculus, miEAA, GO Annotations indirect mature

microRNAs (3):
mmu-miR-155-5p, mmu-miR-126a-3p, mmu-miR-126a-5p
